# PC(16:0/22:5(4Z,7Z,10Z,13Z,16Z))

Organism: Homo sapiens
Source: Harmonizome dataset HMDB Metabolites of Enzymes
Set type: metabolite
Association: protein-metabolite associations by manual literature curation
Measurement: association by literature curation

Genes (77):
ABCB4, APOA5, ARFGAP1, ATP10A, ATP10B, ATP10D, ATP11A, ATP11B, ATP11C, ATP8A1, ATP8A2, ATP8B1, ATP8B2, ATP8B3, ATP8B4, ATP9A, BDH1, CEPT1, CHKA, CHPT1, CLC, LCAT, LPCAT1, LPCAT2, LPCAT3,
LRAT, LYPLA1, LYPLA2, MOGAT2, PCTP, PCYT1A, PCYT1B, PEBP1, PEBP4, PEMT, PITPNA, PITPNB, PITPNM1, PITPNM2, PITPNM3, PLA2G10, PLA2G12A, PLA2G12B, PLA2G15, PLA2G1B, PLA2G2A, PLA2G2C, PLA2G2D, PLA2G2E, PLA2G2F,
PLA2G3, PLA2G4A, PLA2G4B, PLA2G4C, PLA2G4D, PLA2G4E, PLA2G4F, PLA2G5, PLA2G6, PLB1, PLCD3, PLD1, PLD2, PLD3, PLD4, PLD6, PLSCR1, PLSCR2, PLSCR3, PLSCR4, PLSCR5, PLTP, PNPLA6, PTDSS1, SCGB1A1,
SGMS1, SGMS2

Link: http://www.hmdb.ca/metabolites/HMDB07989
